ACTA1 (Homo sapiens): relations recorded in curated interaction databases

ACTA1 interacts with AAR2 (BioGRID) [PMID 28515276]; ABL1 (BioGRID/HPRD) [PMID 11309382, 16109371]; ABLIM2 (BioGRID) [PMID 17194709]; ABLIM3 (BioGRID) [PMID 17194709]; ABRA (BioGRID) [PMID 17194709]; ABTB2 (BioGRID) [PMID 33961781]; ACTA2 (BioGRID) [PMID 33961781]; ACTB (IntAct/BioGRID) [PMID 12857853, 26496610]; ACTBL2 (BioGRID) [PMID 22863883]; ACTC1 (BioGRID) [PMID 30890647]; ACTG1 (BioGRID) [PMID 22863883, 35831314]; ACTL6A (HPRD) [PMID 11780067]; ACTN4 (BioGRID) [PMID 19920151]; ACTR10 (HPRD) [PMID 12857853]; ACTR1B (IntAct/HPRD) [PMID 12857853]; ACTR2 (BioGRID) [PMID 34079125]; ADAM19 (BioGRID) [PMID 33961781]; ADARB1 (BioGRID) [PMID 32433965]; ADSS2 (HPRD) [PMID 648524]; AFAP1 (HPRD) [PMID 10666339]; AGRN (BioGRID) [PMID 29872149]; AIF1 (HPRD) [PMID 12714565]; AJUBA (HPRD) [PMID 12417594]; AKT1 (BioGRID) [PMID 16568092, 23353701]; AMOT (BioGRID) [PMID 24106267].
ACTA1 interacts with ANGPTL8 (BioGRID) [PMID 33961781]; ANXA1 (BioGRID) [PMID 22773844]; ANXA2 (BioGRID) [PMID 21963895]; ANXA8 (IntAct/BioGRID) [PMID 16638567, 26186194, 28514442, 33961781]; APC2 (BioGRID) [PMID 11691822]; ARC (HPRD) [PMID 11780067]; ARHGEF1 (BioGRID) [PMID 35831314]; ARRB1 (IntAct/BioGRID) [PMID 17620599]; ASCL4 (IntAct) [PMID 32814053]; ATXN2 (IntAct) [PMID 26184334]; ATXN2L (IntAct) [PMID 26184334]; BAIAP2 (IntAct) [PMID 17292833]; BIN1 (BioGRID) [PMID 26506308]; BRD7 (BioGRID) [PMID 30940648]; BRK1 (BioGRID) [PMID 22863883]; BTF3 (BioGRID) [PMID 33644029]; BTK (IntAct/BioGRID) [PMID 21080425]; BTRC (BioGRID) [PMID 36199071]; CADM4 (BioGRID) [PMID 33961781]; CAMK2A (IntAct) [PMID 32814053]; CAP1 (IntAct/BioGRID) [PMID 28514442, 33961781]; CAP2 (BioGRID) [PMID 33961781]; CAPG (IntAct) [PMID 16977317]; CAPZA1 (HPRD) [PMID 12488317]; CAPZA2 (BioGRID) [PMID 26496610].
ACTA1 interacts with CAPZB (HPRD) [PMID 12488317]; CBL (BioGRID) [PMID 21203488]; CCDC69 (BioGRID) [PMID 33961781]; CCIN (HPRD) [PMID 11090452]; CCT2 (BioGRID) [PMID 23190606]; CCT4 (BioGRID/HPRD) [PMID 11580270]; CCT5 (BioGRID/HPRD) [PMID 11580270]; CD247 (IntAct) [PMID 24502978]; CDCA5 (BioGRID) [PMID 31010829]; CDH2 (BioGRID) [PMID 12438242]; CDK2 (BioGRID) [PMID 21319273]; CDK7 (BioGRID) [PMID 36042349]; CDKN2A (BioGRID) [PMID 22863883]; CEBPG (BioGRID) [PMID 35831314]; CEP55 (BioGRID) [PMID 25659891]; CEP57 (BioGRID) [PMID 23443559]; CFL1 (BioGRID/HPRD) [PMID 11707283, 11950878, 21723825]; CFTR (IntAct) [PMID 36012204]; CHMP1B (BioGRID) [PMID 33961781]; CHRDL2 (BioGRID) [PMID 33961781]; CLDN20 (BioGRID) [PMID 33961781]; CLIC5 (HPRD) [PMID 10793131]; CLTC (BioGRID) [PMID 35831314]; CNN1 (BioGRID/HPRD) [PMID 2161834, 12033495, 12480535]; COASY (BioGRID) [PMID 33961781].
ACTA1 interacts with CORO2B (HPRD) [PMID 10224093]; COTL1 (BioGRID/HPRD) [PMID 11297527, 11583571]; CSNK1A1 (BioGRID) [PMID 12062430, 35831314]; CTNNBL1 (BioGRID) [PMID 21385873]; CTNND1 (HPRD) [PMID 11969288]; CTPS2 (BioGRID) [PMID 35831314]; CTTN (HPRD) [PMID 7680654]; CUL1 (IntAct/BioGRID) [PMID 21145461]; CUL7 (BioGRID) [PMID 24711643]; CXCL16 (BioGRID) [PMID 33961781]; CYFIP1 (HPRD) [PMID 9417078]; CYTH1 (HPRD) [PMID 11438522]; DCP1B (IntAct) [PMID 26184334]; DCPS (BioGRID) [PMID 29478914]; DDX6 (IntAct) [PMID 26184334]; DHX9 (BioGRID) [PMID 11687588]; DLG1 (HPRD) [PMID 9512503]; DMAP1 (BioGRID) [PMID 14966270]; DMC1 (IntAct/BioGRID) [PMID 26186194, 28514442, 33961781]; DMD (BioGRID/HPRD) [PMID 1544421]; DNASE1 (BioGRID/HPRD) [PMID 2395459, 11707283]; DNM1 (IntAct) [PMID 20935625]; DNM2 (BioGRID) [PMID 33961781]; DNMBP (BioGRID/HPRD) [PMID 14506234]; DSTN (BioGRID) [PMID 8399167].
ACTA1 interacts with DTNA (HPRD) [PMID 12475945]; DUSP19 (IntAct/BioGRID) [PMID 27880917]; DUX4L9 (IntAct/BioGRID) [PMID 26816005]; DVL1P1 (BioGRID) [PMID 12384700]; EBP (BioGRID) [PMID 33961781]; EDC3 (IntAct) [PMID 26184334]; EEF1A1 (IntAct) [PMID 25862498]; EFTUD2 (BioGRID) [PMID 28515276]; EGFR (BioGRID/HPRD) [PMID 1808202, 26320552]; EHBP1L1 (BioGRID) [PMID 35831314]; EIF4ENIF1 (IntAct) [PMID 26184334]; ELOVL3 (BioGRID) [PMID 33961781]; EMD (IntAct) [PMID 15328537]; EP300 (BioGRID) [PMID 16051665]; EPB41 (HPRD) [PMID 11071908]; EPB41L2 (HPRD) [PMID 12044158]; EPS8 (HPRD) [PMID 11524436]; ERBB3 (BioGRID) [PMID 24189400]; ERRFI1 (BioGRID) [PMID 24189400]; ETV6 (BioGRID) [PMID 9695962]; FGD4 (HPRD) [PMID 9668039]; FGD5 (BioGRID) [PMID 33762435]; FGFR1 (BioGRID) [PMID 18022941, 19261810]; FHOD1 (HPRD) [PMID 14576350]; FKBP6 (BioGRID) [PMID 33961781].
ACTA1 interacts with FLNA (IntAct) [PMID 18591676]; FOLR1 (BioGRID) [PMID 34185411]; FOXRED2 (IntAct/BioGRID) [PMID 22119785]; FSCN1 (BioGRID/HPRD) [PMID 8999969]; FXR2 (IntAct) [PMID 26184334]; G3BP1 (IntAct) [PMID 26184334]; G3BP2 (IntAct) [PMID 26184334]; GANAB (BioGRID) [PMID 35831314]; GART (BioGRID) [PMID 35831314]; GAS2 (HPRD) [PMID 10564664]; GAS7 (HPRD) [PMID 11795944]; GBF1 (BioGRID) [PMID 31519766]; GC (BIND/IntAct/DIP/BioGRID/HPRD) [PMID 2395459, 12048248, 12119014, 12554937]; GCG (BioGRID) [PMID 30713523]; GNB2 (BioGRID) [PMID 37689310]; GRB2 (BioGRID) [PMID 35831314]; GSN (BIND/IntAct/DIP/BioGRID/HPRD) [PMID 2395459, 8395021, 10583954, 10854330, 12356759, 14527665 and 5 more]; GTF2A1 (HPRD) [PMID 11780067]; GTF2B (HPRD) [PMID 11780067]; GTF2E1 (HPRD) [PMID 11780067]; GTF2E2 (HPRD) [PMID 11780067]; GTF2F1 (HPRD) [PMID 11780067]; GTF2H4 (HPRD) [PMID 11780067]; H4C1 (BioGRID) [PMID 30804502]; H4C11 (BioGRID) [PMID 30804502].
ACTA1 interacts with H4C12 (BioGRID) [PMID 30804502]; H4C13 (BioGRID) [PMID 30804502]; H4C14 (BioGRID) [PMID 30804502]; H4C15 (BioGRID) [PMID 30804502]; H4C16 (BioGRID) [PMID 30804502]; H4C2 (BioGRID) [PMID 30804502]; H4C3 (BioGRID) [PMID 30804502]; H4C4 (BioGRID) [PMID 30804502]; H4C5 (BioGRID) [PMID 30804502]; H4C6 (BioGRID) [PMID 30804502]; H4C8 (BioGRID) [PMID 30804502]; H4C9 (BioGRID) [PMID 30804502]; HCLS1 (HPRD) [PMID 12534372]; HDAC1 (BioGRID) [PMID 11102443]; HDAC4 (BioGRID) [PMID 21464227]; HDAC8 (BioGRID) [PMID 15772115]; HEXIM1 (BioGRID) [PMID 29845934]; HIF1A (IntAct/BioGRID) [PMID 28514442, 33961781]; HIP1 (DIP) [PMID 10581178]; HIP1R (DIP) [PMID 10581178]; HLX (BioGRID) [PMID 33961781]; HNRNPA3 (BioGRID) [PMID 35831314]; HNRNPDL (BioGRID) [PMID 35831314]; HNRNPH1 (IntAct/BioGRID) [PMID 26184334, 35831314]; HNRNPM (BioGRID) [PMID 35831314].
ACTA1 interacts with HSF1 (BioGRID) [PMID 36339263]; HSPA5 (BioGRID) [PMID 36042349]; HSPB2 (IntAct/BioGRID) [PMID 26465331]; HTRA2 (BioGRID) [PMID 17266347]; HTT (IntAct/BioGRID) [PMID 25959826]; IL2RB (BioGRID) [PMID 20816854]; ILF3 (BioGRID) [PMID 35831314]; INCA1 (IntAct) [PMID 32814053]; IQGAP1 (HPRD) [PMID 9199170]; IRAG1 (HPRD) [PMID 12480535]; ISG15 (BioGRID) [PMID 16009940]; ITGA2 (HPRD) [PMID 7503723]; ITPKA (HPRD) [PMID 11468283]; ITPR1 (HPRD) [PMID 12480535]; KAT5 (BioGRID) [PMID 14966270]; KIF23 (HPRD) [PMID 11877456]; KIT (BioGRID) [PMID 12878163]; KLHL20 (BioGRID/HPRD) [PMID 14668487]; KRT17 (BioGRID) [PMID 29859926]; KRT40 (BioGRID) [PMID 33961781]; LARP7 (BioGRID) [PMID 29845934]; LASP1 (HPRD) [PMID 12571245]; LATS1 (BioGRID) [PMID 33961781]; LCTL (IntAct) [PMID 26184334]; LGALS3 (BioGRID) [PMID 18662664].
ACTA1 interacts with LGALS9 (BioGRID) [PMID 31995728]; LIAT1 (IntAct) [PMID 32814053]; LIMA1 (BioGRID) [PMID 26496610]; LINC00624 (BioGRID) [PMID 36252997]; LRCH3 (IntAct/BioGRID) [PMID 24255178]; LRRK2 (IntAct) [PMID 24725412]; LRSAM1 (BioGRID) [PMID 33961781]; LSM12 (IntAct) [PMID 26184334]; LSM14A (IntAct) [PMID 26184334]; LSM14B (IntAct) [PMID 26184334]; LSM7 (BioGRID) [PMID 34133714]; MACF1 (HPRD) [PMID 10601340]; MAEA (BioGRID) [PMID 33961781]; MAK16 (BioGRID) [PMID 33961781]; MAP1A (HPRD) [PMID 7820861]; MAPK14 (BioGRID) [PMID 14676314]; MAPT (BioGRID) [PMID 19895707]; MARK4 (BioGRID) [PMID 14594945]; MCM2 (BioGRID) [PMID 25963833]; MCRIP1 (IntAct) [PMID 26184334]; MCRIP2 (IntAct) [PMID 26184334]; MECOM (BioGRID) [PMID 33961781]; MED1 (HPRD) [PMID 11780067]; MED21 (HPRD) [PMID 11780067]; MEPCE (BioGRID) [PMID 29845934].
ACTA1 interacts with MIB2 (BioGRID) [PMID 14507647]; MINPP1 (HPRD) [PMID 11536049]; MLPH (IntAct/BioGRID) [PMID 15059972, 17045265]; MOB3C (BioGRID) [PMID 37536630]; MORF4L1 (BioGRID) [PMID 17573780]; MORF4L2 (BioGRID) [PMID 17573780]; MRGBP (BioGRID) [PMID 17573780]; MRPL40 (BioGRID) [PMID 35831314]; MRPS5 (BioGRID) [PMID 33961781]; MTMR1 (BioGRID) [PMID 35831314]; MTRF1 (BioGRID) [PMID 33961781]; MTSS1 (IntAct/DIP) [PMID 12570871, 17292833]; MYBPC1 (IntAct) [PMID 31025394]; MYC (BioGRID) [PMID 35013218, 36424410]; MYH4 (IntAct) [PMID 26184334]; MYH9 (BioGRID) [PMID 26496610]; MYL1 (HPRD) [PMID 11071908, 11707283]; MYLK (HPRD) [PMID 11481347]; MYO10 (HPRD) [PMID 10984435]; MYO18A (BioGRID) [PMID 26496610]; MYO1C (IntAct/BioGRID) [PMID 15558034, 24636949]; MYO5A (IntAct) [PMID 17045265]; MYO6 (HPRD) [PMID 9852149]; MYO7A (HPRD) [PMID 12466270]; MYO9B (HPRD) [PMID 9490638].
ACTA1 interacts with NAA40 (BioGRID) [PMID 33916271]; NCKAP1 (BioGRID) [PMID 22863883]; NCOA3 (BioGRID) [PMID 16051665]; NCSTN (IntAct/BioGRID) [PMID 28514442, 33961781]; NEK4 (IntAct/BioGRID) [PMID 25798074]; NEXN (HPRD) [PMID 9832551]; NMRAL1 (BioGRID) [PMID 33961781]; NR3C2 (HPRD) [PMID 8612804]; NRAP (BioGRID) [PMID 10320340]; NSA2 (HPRD) [PMID 11889126]; NTRK1 (BioGRID) [PMID 25921289]; NUFIP2 (IntAct) [PMID 26184334]; OBSL1 (BioGRID) [PMID 24711643]; OCLN (HPRD) [PMID 9792688]; OCRL (IntAct) [PMID 25107275]; PABPC1 (IntAct) [PMID 26184334]; PABPC3 (IntAct) [PMID 26184334]; PABPC4 (IntAct) [PMID 26184334]; PAGE4 (BioGRID) [PMID 32698014]; PAK1 (HPRD) [PMID 9298982]; PARVA (HPRD) [PMID 11171322]; PATL1 (IntAct) [PMID 26184334]; PCYT1B (BioGRID/HPRD) [PMID 11580270]; PDLIM5 (BioGRID) [PMID 35831314]; PFDN1 (BioGRID) [PMID 14634002].
ACTA1 interacts with PFN1 (IntAct/DIP/HPRD) [PMID 8413665, 9698363, 16531231, 17470807]; PHACTR1 (BioGRID/HPRD) [PMID 15107502]; PIH1D1 (BioGRID) [PMID 28515276]; PIK3R1 (BioGRID) [PMID 23353701]; PLD1 (HPRD) [PMID 12388543]; PLK4 (BioGRID) [PMID 27872092]; PLN (HPRD) [PMID 12480535]; PNMA5 (IntAct) [PMID 32814053]; POLR1B (BioGRID) [PMID 15558034]; POU5F1 (BioGRID) [PMID 21151833]; PPM1B (IntAct/BioGRID) [PMID 27880917]; PPP1CA (BioGRID) [PMID 15107502]; PPP1CB (BioGRID) [PMID 26496610]; PPP1R1A (IntAct/BioGRID) [PMID 26186194, 28514442, 33961781]; PPP1R7 (BioGRID) [PMID 35831314]; PPP1R9B (BioGRID) [PMID 12417592]; PRKAB2 (IntAct) [PMID 24625528]; PRKAR1A (BioGRID) [PMID 35831314]; PRKCA (HPRD) [PMID 10628374]; PRKCD (HPRD) [PMID 11415434]; PRKCE (BioGRID/HPRD) [PMID 8567732, 11897493]; PRKG1 (HPRD) [PMID 12480535]; PRKN (BioGRID) [PMID 25959826]; PSEN1 (IntAct) [PMID 27036734]; PSMD12 (BioGRID) [PMID 35831314].
ACTA1 interacts with PTEN (BioGRID) [PMID 18307411]; PTPN22 (BioGRID) [PMID 16461343]; RAB27A (IntAct) [PMID 17045265]; RABGAP1 (BioGRID) [PMID 35831314]; RAC1 (HPRD) [PMID 11027608]; RAD18 (BioGRID) [PMID 27377895]; RAVER1 (IntAct) [PMID 19523901]; RC3H1 (BioGRID) [PMID 30209976]; RC3H2 (BioGRID) [PMID 30209976]; RDX (BioGRID) [PMID 35831314]; RELA (BioGRID) [PMID 14690596]; RHOB (BioGRID) [PMID 34079125]; RNF167 (IntAct/BioGRID) [PMID 23414517]; RPL29 (IntAct) [PMID 26184334]; RPL7 (IntAct) [PMID 26184334]; RPS6KB1 (BioGRID) [PMID 15149849]; RPS6KB2 (BioGRID) [PMID 25324306]; RRN3 (BioGRID) [PMID 15558034]; RSPH6A (BioGRID) [PMID 33961781]; S100A1 (HPRD) [PMID 9645951]; S100A2 (BioGRID) [PMID 35831314]; S100A4 (HPRD) [PMID 14640694]; SAE1 (BioGRID) [PMID 35831314]; SAP130 (BioGRID) [PMID 35831314]; SCIN (BioGRID) [PMID 12438125].
ACTA1 interacts with SCRN1 (BioGRID) [PMID 35831314]; SELENOH (BioGRID) [PMID 35831314]; SEPTIN9 (BioGRID) [PMID 35831314]; SERPINH1 (BioGRID) [PMID 35831314]; SF1 (BioGRID) [PMID 34133714]; SFN (BioGRID) [PMID 17361185, 35831314]; SFPQ (IntAct) [PMID 26184334]; SHC1 (BioGRID) [PMID 19380743]; SLC16A10 (BioGRID) [PMID 33961781]; SLC39A3 (BioGRID) [PMID 33961781]; SMARCA4 (BioGRID/HPRD) [PMID 11780067, 29374058]; SMARCB1 (BioGRID/HPRD) [PMID 11780067, 16568092]; SMARCC1 (HPRD) [PMID 11780067]; SMARCC2 (HPRD) [PMID 11780067]; SMARCD1 (BioGRID/HPRD) [PMID 11780067, 20305087]; SMARCE1 (HPRD) [PMID 11780067]; SMTN (HPRD) [PMID 14523566]; SMURF2 (IntAct) [PMID 18157088]; SNCA (BioGRID) [PMID 19553474]; SNRPD3 (IntAct) [PMID 26184334]; SNW1 (BioGRID) [PMID 35831314]; SORBS1 (HPRD) [PMID 17082770]; SORBS3 (BioGRID) [PMID 33961781]; SPIRE1 (IntAct) [PMID 24586110]; SPRR1A (HPRD) [PMID 11850458].
ACTA1 interacts with SPTA1 (BioGRID/HPRD) [PMID 2936753, 16889989]; SPTAN1 (BioGRID/HPRD) [PMID 7642559, 11441066]; SPTBN2 (HPRD) [PMID 11461920]; SRC (BioGRID) [PMID 23353701]; SRRM2 (IntAct) [PMID 26184334]; SRSF9 (BioGRID) [PMID 35831314]; SSH1 (IntAct) [PMID 15660133]; SSH3 (IntAct) [PMID 15660133]; STYXL1 (IntAct/BioGRID) [PMID 27880917]; SYNC (IntAct) [PMID 32814053]; TAF1 (HPRD) [PMID 11780067]; TAGLN (BioGRID/HPRD) [PMID 11053353]; TES (BioGRID) [PMID 12695497]; TET2 (BioGRID) [PMID 29735542]; TEX101 (BioGRID) [PMID 30097533]; TFCP2 (BioGRID) [PMID 31501420]; TJP1 (HPRD) [PMID 9214391]; TLE3 (IntAct/BioGRID) [PMID 28514442, 33961781]; TLN1 (HPRD) [PMID 10581178]; TLN2 (DIP) [PMID 10581178]; TMSB4X (BioGRID/HPRD) [PMID 9153421, 11812134]; TMSB4Y (BioGRID) [PMID 8416954]; TNIP2 (BioGRID) [PMID 27609421]; TNNI1 (HPRD) [PMID 9724539]; TNNI3 (HPRD) [PMID 12383268].
ACTA1 interacts with TNNI3K (IntAct/BioGRID/HPRD) [PMID 12721663]; TP53 (HPRD) [PMID 11821948]; TPM1 (HPRD) [PMID 11071908]; TPM2 (BioGRID) [PMID 17194691]; TPM3 (HPRD) [PMID 11106625]; TPT1 (IntAct) [PMID 27607350]; TRAF3IP1 (IntAct/BioGRID) [PMID 20391533]; TRIM31 (BioGRID) [PMID 34650049]; TRIM37 (BioGRID) [PMID 32908313]; TRIM55 (BioGRID) [PMID 18157088]; TRIM6 (BioGRID) [PMID 31992359]; TRIM63 (IntAct/BioGRID) [PMID 18157088, 21764995]; TRIM67 (BioGRID) [PMID 36215168]; TRIP6 (BioGRID) [PMID 14688263]; TSC1 (BioGRID) [PMID 10806479]; TSPAN33 (BioGRID) [PMID 33961781]; TTLL12 (BioGRID) [PMID 35831314]; TTN (HPRD) [PMID 9251807]; TUBB (HPRD) [PMID 11780067]; U2AF2 (BioGRID) [PMID 35831314]; UBAC2 (IntAct/BioGRID) [PMID 22119785]; UBC (BioGRID) [PMID 28190767]; UBE3A (BioGRID) [PMID 16051665]; UBL4A (BioGRID) [PMID 23246001]; USP25 (BioGRID) [PMID 16501887].
ACTA1 interacts with USP5 (BioGRID) [PMID 35831314]; USP6NL (HPRD) [PMID 15152255]; UTRN (HPRD) [PMID 12006649]; VASP (HPRD) [PMID 10882740]; VAV1 (HPRD) [PMID 11839310]; VCL (IntAct/HPRD) [PMID 7816144, 19523901]; VCP (BioGRID) [PMID 35562734]; VIL1 (HPRD) [PMID 3793760]; VIM (BioGRID) [PMID 11441066]; VRK3 (BioGRID) [PMID 28927264]; WASF1 (IntAct) [PMID 9843499, 9889097]; WASHC1 (BioGRID) [PMID 33961781]; WASL (IntAct) [PMID 11231575, 16531231]; WIPF1 (IntAct) [PMID 11331876]; XIRP1 (BioGRID/HPRD) [PMID 15454575]; XIRP2 (BioGRID) [PMID 15454575]; XPO6 (BioGRID) [PMID 14592989]; XPOT (BioGRID) [PMID 35831314]; YAP1 (BioGRID) [PMID 31501420]; YBX1 (IntAct) [PMID 26184334]; YTHDF1 (BioGRID) [PMID 34133714]; ZNF16 (IntAct) [PMID 21874239]; ZNF20 (IntAct) [PMID 32814053]; ZNF213 (BioGRID) [PMID 33961781]; ZNF324B (IntAct/BioGRID) [PMID 28514442, 33961781].